Pathway: reverse cholesterol transport pathway
Species: Mus musculus
Database: Rat Genome Database Pathway Ontology annotations
Description: Reverse cholesterol transport (RCT) is the pathway by which cholesterol from extrahepatic cells/tissue is transported to the liver for excretion. The pathway may prevent the development of atherosclerosis by reducing the accumulation of cholesterol in the walls of arteries.
Identifier: PW:0000498
Parent terms: is a cholesterol transport pathway; part of lipoprotein metabolic pathway
Child terms with annotated genes: altered reverse cholesterol transport pathway (1)
Evidence codes: ISO sequence orthology; TAS traceable author statement

Genes annotated directly (9):
- Abca1 (ATP-binding cassette, sub-family A member 1): ISO PMID:16258026
- Lipc (lipase C, hepatic type): ISO PMID:16258026
- Cyp27a1 (cytochrome P450, family 27, subfamily a, polypeptide 1): ISO PMID:16258026
- Cav2 (caveolin 2): ISO PMID:16258026
- Cav1 (caveolin 1, caveolae protein): ISO PMID:16258026
- Pltp (phospholipid transfer protein): ISO PMID:16258026
- Scarb1 (scavenger receptor class B, member 1): TAS PMID:14592533; ISO PMID:16258026
- Apoa1 (apolipoprotein A-I): ISO PMID:16258026
- Lcat (lecithin cholesterol acyltransferase): ISO PMID:16258026
